# cel-miR-233

Organism: Caenorhabditis elegans
Source: TargetScan Worm 6.2
Method: predicted from conserved seed matches in 3' UTRs; 8mer sites are usually the strongest, then 7mer-m8 and 7mer-A1

Predicted targets with a conserved site (276):
aat-5 abtm-1 abu-12 abu-7 abu-8 acs-13 acs-17 acy-3 adh-1 aho-3 appg-1 arf-6 asd-2 ATPase B0024.3 B0198.2 B0393.5 best-24 bicd-1 bre-3 bus-19 bus-8 C05E11.3 C15C8.8 C18C4.5
C18D11.1 C23H3.9 C27H5.2 C30G12.4 C34F6.1 C36B1.14 C38H2.3 C44C10.9 C52B9.10 cah-1 cah-2 cas-1 catp-6 cbd-1 cbpl-1 ccep-97 cchl-1 cdc-42 cdh-12 cdh-5 cdh-9 ceh-18 ceh-22 ceh-27 chd-7
che-7 cla-1 clh-5 clu-1 cnnm-1 col-124 col-36 cpg-8 crb-1 crld-1 csk-1 csnk-1 cwn-2 D1053.4 D2005.6 D2023.6 dnj-11 dnj-14 dnj-8 dnj-9 dpy-23 ech-9 efhd-1 egg-6 egl-19
ephx-1 eps-8 exc-4 F01G10.9 F02E9.5 F07C6.4 F10D11.6 F11E6.8 F18H3.4 F23B12.4 F25B5.6 F26F12.4 F32G8.3 F35H12.6 F39H2.3 F46B6.9 F46C5.2 F46C8.3 F49E10.2 F49E12.12 F52A8.1 F53B3.3 F55D12.2 F56D2.3 F57A8.1
F58G1.7 F59B10.3 fasn-1 fbn-1 fdx-2 fli-1 fln-2 frm-7 gar-3 gcy-19 gip-2 git-1 glo-4 Glutaredoxin golg-4 grl-16 grl-23 gyg-1 hlh-1 hmr-1 hot-1 hrpa-2 hsp-60 hst-1 hst-6
hyl-2 idpc-6 ima-3 jac-1 K01A6.6 K03A11.5 K04C2.3 K07H8.9 K11H12.7 kola-1 lelo-1 let-522 let-805 lgc-31 lim-8 lin-2 lips-6 lron-9 M01B12.4 marg-1 mdt-26 mics-1 mig-15 mig-38 mlt-9
mml-1 mnp-1 molo-1 mop-25.1 mpz-1 mrpl-44 msi-1 mtm-3 mua-3 mup-4 nas-37 ncx-2 nhl-2 nhr-19 nhr-216 nhr-69 nkat-3 nmy-1 npp-7 nra-3 nud-2 obr-4 ogdh-2 ogt-1 parp-2
pat-12 pat-9 phka-1 pir-2 plpr-1 plst-1 ppfr-1 pptr-1 pqn-13 pqn-20 pqn-36 pqn-73 ptp-3 ptr-6 puf-9 R07B1.9 R08A2.7 R12C12.8 rap-2 rdy-2 rga-9 rheb-1 rib-2 rnf-145 rnr-1
rom-4 rpn-6.1 rpn-6.2 rpy-1 rsks-1 sahd-1 sar-1 sax-3 sca-1 selt-1.1 shn-1 slc-17.7 slc-25A42 smk-1 soap-1 somi-1 spin-1 srap-1 src-2 sup-26 swan-2 syd-1 syd-9 T01D3.3 T01H3.3
T03F6.4 T04A8.7 T05A1.5 T12G3.2 T19A5.3 T24C4.5 T25F10.3 T28B11.1 T28D6.5 tag-273 tag-275 tag-321 thioredoxin thk-1 tmem-24 toh-1 tomm-40 twk-2 ucp-4 ulp-4 unc-49 unc-52 unc-53 unc-71 unc-82
unc-89 unc-9 unc-97 vab-10 vab-2 W03G11.4 W05F2.4 wdr-20 wip-1 wrt-9 wts-1 Y32F6B.1 Y34B4A.7 Y37D8A.16 Y39E4B.6 Y54E10A.17 Y67A10A.2 Y87G2A.13 yap-1 ZC13.1 ZC487.1 ZC84.1 ZK180.5 ZK287.4 ZK673.1
ZK863.8
